Organism: Homo sapiens
Source: MSigDB 2026.2.Hs, GO biological process

Members (1771):
A2M, AARS2, ABCC1, ABCC9, ABCD1, ABCD2, ABCF1, ABHD12, ABHD17A, ABHD8, ABI3, ACE2, ACER3, ACKR1, ACOD1, ACVR1, ADAM15, ADAM17, ADAM8, ADAMTS12, ADAMTS13, ADAR, ADCY1, ADCY7, ADCY8,
ADGRB1, ADGRE5, ADIPOQ, ADM, ADORA1, ADORA2A, ADORA3, ADRM1, AFAP1L2, AGBL4, AGBL5, AGER, AGR2, AGT, AGTR1, AGTR2, AHR, AHSG, AICDA, AIF1, AIM2, AIMP1, AKAP1, AKIRIN2, AKNA,
AKT1, ALOX15, ALOX5, ALPK1, ANG, ANKHD1, ANKRD17, ANO6, ANXA1, ANXA3, AOAH, AOC3, AP1G1, AP3B1, APCS, APIP, APOA1, APOA4, APOBEC3A, APOBEC3B, APOBEC3C, APOBEC3D, APOBEC3F, APOBEC3G, APOBEC3H,
APOD, APOE, APOL1, APOL2, APOL3, APP, APPL1, APPL2, AQP1, AQP4, AREL1, ARG1, ARG2, ARL8B, ARMH4, ARNT, ARRB2, ASS1, ATAD3A, ATG12, ATG16L1, ATG5, ATG7, ATP1A2, AURKB,
AZI2, AZU1, B2M, BANF1, BATF, BATF2, BCL10, BCL2, BCL2L1, BCL6, BCL6B, BDKRB1, BDKRB2, BECN1, BIRC2, BIRC3, BLNK, BLOC1S6, BMP2, BMP6, BMPR1B, BNIP3, BNIP3L, BPI, BPIFA1,
BPIFB1, BPIFB3, BRCC3, BRD4, BSPRY, BST1, BST2, BTK, C1QA, C1QBP, C1QTNF3, C2, C2CD4A, C2CD4B, C3, C3AR1, C4A, C4B, C5, C5AR1, C6, C7, C8A, C8B, C8G,
C9, CACTIN, CADM1, CALCA, CALCOCO2, CALHM2, CALHM6, CALM1, CAMK2A, CAMK2N1, CAMLG, CAMP, CARD18, CARD8, CARD9, CASP1, CASP12, CASP3, CASP4, CASP5, CASP6, CASP7, CASP8, CASR, CCDC134,
CCDC88B, CCDC92, CCL1, CCL11, CCL13, CCL14, CCL15, CCL16, CCL17, CCL18, CCL19, CCL2, CCL20, CCL21, CCL22, CCL23, CCL24, CCL25, CCL26, CCL27, CCL28, CCL3, CCL3L3, CCL4, CCL4L2,
CCL5, CCL7, CCL8, CCN3, CCN4, CCR1, CCR2, CCR3, CCR4, CCR5, CCR6, CCR7, CCR9, CCRL2, CD14, CD160, CD1D, CD2, CD200, CD200R1, CD200R1L, CD207, CD226, CD24, CD244,
CD274, CD300A, CD300C, CD300E, CD300H, CD300LF, CD36, CD4, CD40, CD40LG, CD44, CD47, CD48, CD58, CD5L, CD6, CD68, CD69, CD74, CD81, CD83, CD84, CDC37, CDH5, CEACAM1,
CEBPA, CEBPB, CEBPE, CEBPG, CELA1, CELF1, CEP63, CFB, CFD, CFH, CFHR5, CFI, CFP, CGAS, CH25H, CHGA, CHI3L1, CHIA, CHID1, CHMP3, CHRNA7, CHST2, CHUK, CIITA, CITED1,
CLDN1, CLDN2, CLEC12A, CLEC12B, CLEC1B, CLEC2A, CLEC4A, CLEC4C, CLEC4D, CLEC4E, CLEC5A, CLEC6A, CLEC7A, CLNK, CLOCK, CLPB, CLU, CMA1, CMKLR1, CMKLR2, CNOT7, CNTF, COLEC10, COLEC11, COLEC12,
CORO1A, CPT1A, CPTP, CR1, CR2, CREB3L3, CREBBP, CRIPTO, CRISP3, CRK, CRP, CRTAM, CSF1, CSF1R, CSF3R, CSNK1A1, CST11, CST3, CST7, CST9, CST9L, CST9LP1, CTNNBIP1, CTSG, CTSS,
CUEDC2, CUL1, CUL3, CX3CL1, CX3CR1, CXADR, CXCL1, CXCL10, CXCL11, CXCL12, CXCL13, CXCL14, CXCL16, CXCL17, CXCL2, CXCL3, CXCL5, CXCL6, CXCL8, CXCL9, CXCR2, CXCR3, CXCR4, CXCR6, CYBA,
CYBB, CYBC1, CYLD, CYP27B1, CYSLTR1, DAB2IP, DAGLA, DAGLB, DAO, DAPK1, DAPK3, DCD, DCDC2, DCST1, DDIT4, DDT, DDX39A, DDX3X, DDX41, DDX56, DDX60, DDX60L, DEAF1, DEFA1, DEFA1B,
DEFA3, DEFA4, DEFA5, DEFA6, DEFB1, DEFB103A, DEFB103B, DEFB104A, DEFB104B, DEFB105A, DEFB105B, DEFB106A, DEFB106B, DEFB107A, DEFB107B, DEFB108A, DEFB109B, DEFB109D, DEFB110, DEFB112, DEFB113, DEFB114, DEFB115, DEFB116, DEFB118,
DEFB119, DEFB121, DEFB123, DEFB124, DEFB125, DEFB126, DEFB127, DEFB128, DEFB129, DEFB130A, DEFB130B, DEFB131A, DEFB131B, DEFB132, DEFB133, DEFB134, DEFB135, DEFB136, DEFB4A, DHX15, DHX16, DHX33, DHX35, DHX58, DHX9,
DLEC1, DMBT1, DNAJA3, DNASE1, DNASE1L3, DPEP1, DPP9, DRD1, DRD2, DRD4, DROSHA, DSG1, DSG2, DTX3L, DTX4, DUOX1, DUOX2, DUS2, ECSIT, EDN1, EDNRB, EGFR, EIF2AK2, EIF2AK4, EIF4E2,
ELANE, ELF3, ELF4, ELMOD2, EMILIN1, EMILIN2, ENPP3, EP300, EPG5, EPHB2, EPO, EPPIN, EPRS1, EPX, ERAP1, ERBIN, ERCC6, EREG, ETS1, EXOSC4, EXOSC5, EXTL3, EZH2, F11R, F12,
F2, F2R, F2RL1, F3, F7, FADD, FADS2, FAM120A, FAM3A, FAM76B, FASLG, FAU, FBN1, FBXL2, FBXO2, FBXO3, FCAR, FCER1A, FCER1G, FCER2, FCGR1A, FCGR1BP, FCGR2A, FCGR2B, FCGR2C,
FCGR3A, FCGR3B, FCMR, FCN1, FCN2, FCN3, FCRL3, FEM1A, FFAR2, FFAR3, FFAR4, FGA, FGB, FGR, FNDC4, FOLR2, FOS, FOSL1, FOXN1, FOXP1, FOXP3, FPR2, FURIN, FUT7, FXR1,
FYN, G3BP1, GALP, GAPDH, GARIN5A, GATA3, GATA6, GBA1, GBP1, GBP2, GBP3, GBP4, GBP5, GBP6, GBP7, GCH1, GDI1, GFI1, GGT1, GGT2P, GGT3P, GGT5, GHRL, GHSR, GIGYF2,
GIT1, GNA14, GNAS, GNLY, GPATCH3, GPER1, GPR108, GPR141, GPR15LG, GPR31, GPR4, GPR68, GPS2, GPSM3, GRAMD4, GRB2, GRN, GRP, GRPR, GSDMA, GSDMB, GSDMC, GSDMD, GSDME, GSN,
GSTCD, GSTP1, GZMA, GZMB, GZMK, H2BC10, H2BC11, H2BC12, H2BC12L, H2BC13, H2BC14, H2BC15, H2BC17, H2BC18, H2BC19P, H2BC21, H2BC26, H2BC3, H2BC4, H2BC5, H2BC6, H2BC7, H2BC8, H2BC9, HAMP,
HAVCR2, HBA1, HBA2, HBB, HCK, HCST, HDAC4, HDAC5, HDAC6, HDAC9, HERC5, HERC6, HEXIM1, HIF1A, HLA-A, HLA-B, HLA-C, HLA-DPA1, HLA-DRB1, HLA-E, HLA-F, HLA-G, HMGB1, HMGB2, HMGN2,
HMOX1, HNRNPA0, HP, HPSE, HRG, HRH1, HRH4, HSP90AA1, HSP90B1, HSPA1A, HSPA1B, HSPA8, HSPD1, HSPG2, HTN1, HTN3, HTR1A, HTR2A, HTR2C, HYAL1, HYAL2, HYAL3, ICOSLG, IFI16, IFI27,
IFI35, IFI44L, IFI6, IFIH1, IFIT1, IFIT1B, IFIT2, IFIT3, IFIT5, IFITM1, IFITM2, IFITM3, IFNA1, IFNA10, IFNA13, IFNA14, IFNA16, IFNA17, IFNA2, IFNA21, IFNA4, IFNA5, IFNA6, IFNA7, IFNA8,
IFNAR1, IFNAR2, IFNB1, IFNE, IFNG, IFNGR1, IFNGR2, IFNK, IFNL1, IFNL2, IFNL3, IFNL4, IFNLR1, IFNW1, IFT54, IGF1, IGHA1, IGHA2, IGHD, IGHE, IGHG1, IGHG2, IGHG3, IGHG4, IGHM,
IGKV3-20, IKBKB, IKBKE, IKBKG, IL10, IL10RA, IL10RB, IL12A, IL12B, IL12RB1, IL13, IL13RA2, IL15, IL16, IL17A, IL17B, IL17C, IL17D, IL17F, IL17RA, IL17RB, IL17RC, IL17RE, IL17REL, IL18,
IL18R1, IL18RAP, IL1A, IL1B, IL1R1, IL1R2, IL1RAP, IL1RN, IL2, IL20, IL20RA, IL21, IL22, IL22RA1, IL22RA2, IL23A, IL23R, IL25, IL26, IL2RA, IL31RA, IL32, IL33, IL33R, IL36A,
IL36B, IL36G, IL36R, IL36RN, IL37, IL38, IL4, IL4R, IL5, IL6, IL6R, IL6ST, IL7R, IL9, ILRUN, INAVA, INHBA, INHBB, INPP5D, INS, IPO5, IRAK1, IRAK2, IRAK3, IRAK4,
IRF1, IRF2, IRF3, IRF4, IRF5, IRF7, IRF8, IRGM, ISG15, ISG20, ISL1, ITCH, ITGAL, ITGAM, ITGB1, ITGB2, ITIH4, ITK, JAGN1, JAK1, JAK2, JCHAIN, KARS1, KAT2A, KAT5,
KCNK13, KCNK6, KCNN4, KDM4D, KDM6B, KIF5B, KIR2DL4, KIR2DS2, KIR2DS3, KIR3DL1, KIR3DL2, KIT, KLF4, KLK3, KLK5, KLK7, KLKB1, KLRB1, KLRC1, KLRC2, KLRC3, KLRC4, KLRC4-KLRK1, KLRD1, KLRF2,
KLRG1, KLRK1, KNG1, KRT1, KRT16, KRT6A, KYNU, LACC1, LACRT, LALBA, LAMP1, LAMP2, LAPTM5, LAT, LATS1, LATS2, LBP, LCE3A, LCE3B, LCE3C, LCN2, LDLR, LEAP2, LEP, LEPR,
LETMD1, LGALS1, LGALS2, LGALS3, LGALS3BP, LGALS8, LGALS9, LGALS9B, LGALS9C, LGR4, LIAS, LILRA1, LILRA2, LILRA4, LILRA5, LILRB1, LILRB2, LILRB3, LILRB4, LILRB5, LOXL3, LPCAT3, LPL, LPO, LRCH4,
LRFN5, LRP1, LRP8, LRRC14, LRRC15, LRRC19, LRRK2, LRSAM1, LSP1, LTB4R, LTF, LY6E, LY75, LY86, LY96, LYAR, LYG1, LYG2, LYN, LYPD8, LYPLAL1, LYST, LYZ, LYZL6, MACIR,
MALT1, MAP2K6, MAP3K14, MAP3K20, MAP3K7, MAP3K8, MAPK1, MAPK13, MAPK14, MAPK3, MAPK7, MAPK8, MAPK8IP2, MAPK9, MAPKAPK2, MAPKAPK3, MAPKBP1, MAPT, MARCHF2, MARCHF5, MARK4, MASP1, MASP2, MATR3, MAVS,
MBL2, MDK, MEF2C, MEFV, METRNL, METTL3, MFHAS1, MGLL, MGST2, MICA, MICB, MICU1, MID2, MIF, MIR105-1, MIR125A, MIR126, MIR129-1, MIR130A, MIR130B, MIR135A1, MIR136, MIR138-1, MIR140, MIR141,
MIR142, MIR144, MIR145, MIR146A, MIR149, MIR15A, MIR15B, MIR16-1, MIR17, MIR181A2, MIR181B1, MIR181C, MIR187, MIR195, MIR197, MIR199A1, MIR19A, MIR19B1, MIR200B, MIR200C, MIR203A, MIR204, MIR205, MIR206, MIR20A,
MIR21, MIR210, MIR22, MIR221, MIR222, MIR223, MIR26A1, MIR26B, MIR302E, MIR30C1, MIR30C2, MIR31, MIR324, MIR338, MIR361, MIR378A, MIR3909, MIR4286, MIR4691, MIR488, MIR520B, MIR520E, MIR590, MIR657, MIR675,
MIR708, MIR758, MIR766, MIR920, MIR92A1, MIR93, MIR98, MIRLET7B, MIRLET7G, MIRLET7I, MKRN2, MLKL, MMP12, MMP25, MMP26, MMP3, MMP8, MMP9, MMRN2, MNDA, MORC3, MOV10, MPEG1, MPO, MR1,
MSR1, MSRB1, MST1R, MTOR, MUC7, MUL1, MVK, MX1, MX2, MYD88, MYO1F, N4BP1, NAGK, NAIP, NAMPT, NAPEPLD, NCBP1, NCBP3, NCF1, NCF2, NCK1, NCR1, NCR2, NCR3, NDUFAF4,
NEAT1, NECTIN2, NECTIN4, NEK7, NFAM1, NFATC1, NFATC3, NFATC4, NFE2L2, NFKB1, NFKBIA, NFKBIL1, NFKBIZ, NFX1, NINJ1, NKG7, NLRC3, NLRC4, NLRC5, NLRP1, NLRP10, NLRP11, NLRP12, NLRP13, NLRP14,
NLRP2, NLRP2B, NLRP3, NLRP4, NLRP5, NLRP6, NLRP7, NLRP8, NLRP9, NLRX1, NMB, NMBR, NMI, NOD1, NOD2, NONO, NOP53, NOS2, NOX1, NOX3, NOX4, NOX5, NPAS2, NPFF, NPLOC4,
NPPB, NPY, NPY5R, NQO1, NR1D1, NR1D2, NR1H2, NR1H3, NR1H4, NR3C1, NR4A3, NR5A2, NRROS, NT5C2, NT5C3A, NTS, NTSR1, NUB1, NUPR1, OAS1, OAS2, OAS3, OASL, ODAM, OGT,
OPRK1, OPTN, OR2H2, OR6A2, ORM1, ORM2, OSM, OSMR, OTOP1, OTUD4, OTULIN, P2RX7, P2RY11, PAK1, PAK2, PAK3, PARK7, PARP1, PARP14, PARP4, PARP9, PBLD, PCBP2, PCYOX1L, PDCD1,
PDCD4, PDE12, PDE2A, PDPK1, PELI2, PENK, PER1, PF4, PF4V1, PGC, PGLYRP1, PGLYRP2, PGLYRP3, PGLYRP4, PHB1, PHB2, PI3, PIK3AP1, PIK3C3, PIK3CB, PIK3CD, PIK3CG, PIK3R1, PIK3R6, PIKFYVE,
PIM1, PJA2, PLA2G10, PLA2G1B, PLA2G2A, PLA2G2D, PLA2G2E, PLA2G3, PLA2G4B, PLA2G4C, PLA2G5, PLA2G6, PLA2G7, PLAA, PLCG1, PLCG2, PLD3, PLD4, PLEKHM2, PLK2, PLK5, PLSCR1, PLSCR2, PMAIP1, PML,
PNMA1, POLR3A, POLR3B, POLR3C, POLR3D, POLR3F, POLR3G, POMC, PPARA, PPARG, PPBP, PPM1B, PPP1R11, PPP1R13L, PPP1R14B, PPP2CA, PPP6C, PPT1, PQBP1, PRB3, PRDX2, PRDX5, PRF1, PRKAR1A, PRKAR1B,
PRKAR2A, PRKAR2B, PRKCA, PRKCD, PRKCE, PRKD1, PRKDC, PRKRA, PRMT2, PRMT2IP, PRMT5, PRNP, PROC, PROK2, PRSS2, PRSS3, PRTN3, PSEN1, PSG3, PSG9, PSMA1, PSMA2, PSMA3, PSMA4, PSMA5,
PSMA6, PSMA7, PSMB1, PSMB10, PSMB2, PSMB3, PSMB4, PSMB5, PSMB6, PSMB7, PSMB8, PSMB9, PSMC1, PSMC2, PSMC3, PSMC4, PSMC5, PSMC6, PSMD1, PSMD11, PSMD12, PSMD13, PSMD14, PSMD2, PSMD3,
PSMD4, PSMD6, PSMD7, PSMD8, PSME1, PSME2, PSPC1, PTAFR, PTGER3, PTGER4, PTGES, PTGIS, PTGS2, PTK2B, PTN, PTPN1, PTPN11, PTPN2, PTPN22, PTPN6, PTPRC, PTPRCAP, PTPRS, PTX3, PUM1,
PUM2, PVR, PXK, PYCARD, PYDC1, PYDC2, PYDC5, PYHIN1, RAB11FIP2, RAB14, RAB1A, RAB23, RAB2B, RAB7B, RAC1, RAET1E, RAET1G, RAET1L, RAF1, RAG1, RALB, RARRES2, RASGRP1, RASGRP4, RB1,
RBCK1, RBM14, RBM47, RBMS3, RBX1, REG1A, REG1B, REG3A, REG3G, REL, RELA, RELB, RFPL1, RFPL2, RFPL3, RFPL4A, RFPL4AL1, RFPL4B, RFTN1, RHBDF2, RIGI, RIOK3, RIPK1, RIPK2, RIPK3,
RNASE1, RNASE10, RNASE11, RNASE12, RNASE13, RNASE2, RNASE3, RNASE4, RNASE6, RNASE7, RNASE8, RNASE9, RNASEL, RNASET2, RNF115, RNF125, RNF135, RNF144A, RNF170, RNF185, RNF213, RNF216, RNF220, RNF26, RNF31,
RNF34, RNF39, ROMO1, RORA, RPL13A, RPL30, RPL39, RPS19, RPS6KA3, RPS6KB1, RPSA, RSAD2, RTN4, RTP4, S100A12, S100A14, S100A7, S100A8, S100A9, S1PR3, SAA1, SAMHD1, SARM1, SBNO1, SBNO2,
SCG2, SCIMP, SCN11A, SCUBE1, SEC14L1, SEC61A1, SELE, SELENOK, SELENOS, SELP, SEM1, SEMA7A, SEMG1, SEMG2, SENP7, SERINC3, SERINC5, SERPINA3, SERPINB4, SERPINB9, SERPINE1, SERPING1, SETD2, SETD4, SETD6,
SFN, SFPQ, SFTPD, SH2D1A, SH2D1B, SHARPIN, SHC1, SHFL, SHMT2, SHPK, SIGIRR, SIGLEC1, SIGLEC10, SIGLEC16, SIN3A, SIRAL1, SIRPA, SKP1, SKP2, SLAMF6, SLAMF7, SLAMF8, SLC11A1, SLC15A2, SLC15A3,
SLC15A4, SLC18A2, SLC19A1, SLC22A5, SLC26A6, SLC30A1, SLC30A8, SLC39A8, SLC46A2, SLC9A9, SLFN11, SLFN13, SLPI, SMAD1, SMAD3, SMAD6, SMARCA5, SMIM30, SMPD1, SMPDL3A, SMPDL3B, SMURF1, SMURF2, SNAP23, SNCA,
SNX3, SNX4, SOCS5, SOCS6, SOD1, SOD3, SP100, SP140, SP140L, SPAG11B, SPATA2, SPHK1, SPI1, SPINK5, SPINK7, SPN, SPRR2A, SPSB3, SQSTM1, SRC, SRPK1, SRPK2, SSC5D, STAB1, STAB2,
STAP1, STAT1, STAT2, STAT3, STAT4, STAT5A, STAT5B, STAT6, STATH, STING1, STK39, STMP1, SUSD4, SYK, SYNCRIP, SYT11, TAB1, TAB2, TAB3, TAC1, TAC4, TACR1, TAFA3, TANK, TAP1,
TAP2, TARBP2, TASL, TAX1BP1, TBK1, TBKBP1, TBX21, TBXA2R, TCIRG1, TEK, TF, TFEB, TFRC, TGFB1, THBS1, TIAL1, TICAM1, TICAM2, TIFA, TIFAB, TIGIT, TIPE2, TIRAP, TKFC, TLR1,
TLR10, TLR2, TLR3, TLR4, TLR5, TLR6, TLR7, TLR8, TLR9, TMEFF1, TMEM120A, TMEM219, TMIGD3, TMSB4X, TNC, TNF, TNFAIP3, TNFAIP6, TNFRSF10B, TNFRSF11A, TNFRSF14, TNFRSF1A, TNFRSF1B, TNFRSF4, TNFRSF6B,
TNFSF11, TNFSF14, TNFSF18, TNFSF4, TNIP1, TNIP2, TNIP3, TOMM70, TOR2A, TP53, TPSAB1, TRADD, TRAF1, TRAF2, TRAF3, TRAF3IP2, TRAF3IP3, TRAF5, TRAF6, TRAFD1, TRAT1, TRAV27, TREM1, TREM2, TREML1,
TREML4, TREX1, TRIL, TRIM10, TRIM11, TRIM13, TRIM14, TRIM15, TRIM17, TRIM21, TRIM22, TRIM25, TRIM26, TRIM27, TRIM28, TRIM3, TRIM31, TRIM32, TRIM34, TRIM35, TRIM38, TRIM39, TRIM4, TRIM40, TRIM41,
TRIM43, TRIM43B, TRIM44, TRIM45, TRIM48, TRIM49, TRIM49B, TRIM49C, TRIM49D1, TRIM49D2, TRIM5, TRIM50, TRIM51, TRIM51G, TRIM52, TRIM54, TRIM55, TRIM56, TRIM58, TRIM59, TRIM6, TRIM60, TRIM61, TRIM62, TRIM63,
TRIM64, TRIM64B, TRIM64C, TRIM65, TRIM68, TRIM69, TRIM7, TRIM72, TRIM73, TRIM74, TRIM75, TRIM77, TRIM8, TRIML1, TRIML2, TRPV4, TSLP, TSPAN18, TSPAN6, TTBK1, TTC1, TTC4, TTLL12, TUBB, TUBB4B,
TUSC2, TXK, TXNIP, TYK2, TYRO3, TYROBP, UACA, UAP1, UBA7, UBAC2, UBD, UBE2K, UBE2L6, UBE2N, UBE2W, UBL7, UBQLN1, UCN, UFD1, UFL1, ULBP1, ULBP2, ULBP3, UMOD, UNC93B1,
USP10, USP14, USP15, USP17L2, USP18, USP20, USP27X, USP29, USP38, USP44, USP50, USP7, VAMP7, VAMP8, VAPB, VAV1, VCAM1, VEZF1, VIP, VNN1, VPS35, VPS54, VSIG4, WAS, WDFY1,
WFDC10A, WFDC10B, WFDC11, WFDC12, WFDC13, WFDC2, WFDC3, WFDC5, WFDC9, WNK4, WNT5A, XBP1, XCL1, XCL2, XCR1, XIAP, XRCC5, XRCC6, YES1, YTHDF2, YTHDF3, YWHAE, YWHAZ, ZBP1, ZC3H12A,
ZC3HAV1, ZCCHC3, ZDHHC1, ZDHHC11, ZDHHC11B, ZDHHC12, ZDHHC18, ZDHHC3, ZDHHC4, ZDHHC5, ZDHHC9, ZFP36, ZG16B, ZMPSTE24, ZMYND11, ZNF148, ZNF697, ZNFX1, ZNRF1, ZNRF4, ZP3

Gene list: GOBP_DEFENSE_RESPONSE
defense response
Exact source: GO:0006952
